# EEF2K (eukaryotic elongation factor 2 kinase)

Organism: Homo sapiens
Source: KEA3, STRING library
Content: functional partners from STRING

Associated proteins (462):
A1BG-AS1, AARS1, ABHD14B, ABRACL, ACACA, ACACB, ACADVL, ACTR2, ADARB1, ADCY1, ADCY2, ADCY5, AFG3L2, AGPAT1, AGPAT2, AGPAT3, AGPAT4, AGPAT5, AIF1, AIF1L, AKT1, AKT1S1, ALB, ALPK1, ALPK2,
ALPK3, ANXA1, AP1S1, APAF1, APMAP, ARC, ARSI, ATF4, ATG13, ATG5, ATIC, ATP1A2, ATP7A, ATXN2L, AUP1, BCL2L1, BDNF, BECN1, BIRC8, BPTF, BTRC, C1orf116, C9orf152, CABP1, CABP2,
CABP4, CABP5, CABP7, CACNA2D1, CACNG3, CALB1, CALB2, CALM1, CALM2, CALM3, CALML3, CALML4, CALML5, CALML6, CALN1, CALU, CAMK1, CAMK2N2, CAMKK1, CAMKK2, CAMSAP1, CARNS1, CASP3, CASZ1, CCNB1,
CCND1, CCND3, CCNL2, CDK1, CDK2, CDK4, CDK6, CDKN1B, CDR2, CETN1, CETN2, CETN3, CHEK1, CHP1, CHP2, CIB1, CIB2, CIB3, CIB4, CISH, CLXN, CNNM2, COG7, CPEB2, CRYAB,
CSRP2, CUL1, CXXC1, CYP19A1, DAP, DCAF11, DCTN5, DDIT4, DDX10, DDX31, DDX55, DENR, DEPTOR, DIDO1, DLG4, DLGAP3, DPP9, DRC8, DUS3L, EARS2, ECH1, EEF1A1, EEF1B2, EEF2, EEIG1,
EFCAB11, EFCAB13, EFCAB3, EFCAB6, EFCAB7, EFCAB9, EGF, EGFR, EIF1, EIF2AK4, EIF2B5, EIF4A1, EIF4A2, EIF4A3, EIF4B, EIF4E, EIF4EBP1, EIF4EBP2, EIF4EBP3, EIF4ENIF1, EIF4G1, EIF5, EIF5B, ENDOD1, ENTPD6,
ERN1, ERN2, ESR1, ETF1, FAM76B, FASTK, FBXL19, FBXW11, FKBP1A, FKBP6, FMR1, FOXM1, FOXO1, FUCA1, GAPDH, GCK, GDA, GGA2, GNAQ, GPAT3, GPAT4, GRIA1, GRIA2, GRIN1, GRIP1,
GRM1, GRM2, GRM5, GRM6, GRM7, GRM8, GSK3B, GUCA1A, GUCA1B, GUCA1C, GZMH, HAL, HIF1A, HOMER2, HOMER3, HPCA, HPCAL1, HPCAL4, HS3ST2, HSF1, HSF2, HSPB1, HSPB2, IGBP1, IGF1,
INS, INSR, IRS1, ITPKB, ITPKC, ITPR1, ITPR2, ITPR3, IVNS1ABP, KCNIP1, KCNIP2, KCNIP3, KCNIP4, KDM7A, KDR, KIAA0040, KLHL1, KRT80, KTN1, LAGE3, LAP3, LARP1, LCLAT1, LIPE, LPCAT1,
LPCAT2, LPCAT4, LPGAT1, LPIN1, LRRC2, LRRC59, MAB21L4, MAF1, MAGT1, MAP1A, MAP1B, MAP1LC3A, MAP1LC3B, MAP2K7, MAP3K8, MAPK1, MAPK11, MAPK12, MAPK13, MAPK14, MAPK3, MAPK8, MAPK9, MAPKAP1, MAPKAPK2,
MAPKAPK3, MAPKAPK5, MAT1A, MAT2A, MAT2B, MCL1, METAP2, MGAM, MINAR1, MINK1, MKNK1, MKNK2, MLST8, MLXIP, MLXIPL, MLYCD, MOSMO, MROH1, MRS2, MTOR, MYC, MYCBP2, MYCN, MYL1, MYL10,
MYL11, MYL12A, MYL12B, MYL2, MYL3, MYL4, MYL5, MYL6, MYL6B, MYL7, MYL9, MYO1A, NBPF8, NCALD, NCBP1, NCS1, NGDN, NME1-NME2, NME2, NOC4L, NRXN3, NTRK2, NUDT9, OCA2, OCM,
OCM2, OGFRL1, PA2G4, PABPC1, PAK1IP1, PALB2, PAM, PANK4, PCDHGA7, PDCD4, PDGFB, PDK2, PDZD9, PFKFB2, PFKFB3, PGAM1, PGAM4, PHF3, PIK3C2A, PLCB1, PLCG2, PLK1, POLDIP3, POLR3E, PPA2,
PPM1G, PPP1R15A, PPP1R1A, PPP2R5C, PPP3R1, PPP3R2, PRKAA1, PRKAA2, PRKAB1, PRKAB2, PRKACA, PRKAG1, PRKAG2, PRKAG3, PRKAR1B, PRKCA, PRKCB, PRKCD, PRKCG, PRKX, PRR15L, PRR5, PSEN1, PTCHD1, PTEN,
PTPN2, PVALB, RAE1, RALA, RAMP3, RANGAP1, RB1CC1, RBBP6, RCVRN, RDH14, RETSAT, RHBDL3, RHEB, RICTOR, RNPEP, ROCK1, ROCK2, RPS15, RPS19, RPS6, RPS6KA1, RPS6KA2, RPS6KA3, RPS6KA5, RPS6KB1,
RPS6KB2, RPS7, RPTOR, RRAGA, RRAGB, RRAGC, RRAGD, RRBP1, RTCB, RYR2, SCGN, SCNN1G, SEC13, SEL1L, SESN1, SESN2, SGK1, SH3GL1, SIK1, SKP1, SLC25A18, SLC25A33, SLC2A4, SLC36A1, SLC41A2,
SMPD3, SPATA21, SPOCD1, SPSB1, SRC, SREBF1, SRP14, SRP9, SRPK1, SRPK2, SRPK3, STK11, STK24, STK25, STK26, STK32B, SYN1, TBC1D1, TBC1D10B, TBC1D7, TENM2, TESC, TESPA1, TFIP11, TGM2,
THG1L, TMEM14A, TMEM256, TMEM68, TNIK, TNNC1, TNNC2, TNS1, TP53, TP53RK, TRIM48, TRIM51, TRPM1, TRPM2, TRPM3, TRPM6, TRPM7, TSC1, TSC2, TUBA3E, UBE3C, UBTF, UCP2, ULK1, ULK2,
USP32, VSNL1, VWA3A, WDFY3, XIAP, YBX1, YBX2, ZBTB40, ZNF366, ZNF385B, ZNF639, ZNF812P
